Organism: Homo sapiens
Source: Enrichr library Rummagene signatures
Set type: gene sets mined from supplementary tables of open-access papers
Resource: https://rummagene.com/

Labelled down (276):
AACS, ABCA12, ABCA8, ACADL, ACADM, ACE2, ACSL1, ACSM1, ACSS3, ACTG2, ACTR3B, ADAMTS5, ADH1A, ADH1B, ADH1C, ADIPOQ, AKR1B10, AKR1B15, AKR1C1, AKR1C2, AKR1C3, AKR1C4, AKR1D1, ALDH1A3, ALDH3B2,
ALOX15B, ANXA1, APOBEC3B, APOBEC3D, APOBEC3F, APOBEC3G, APOBEC3H, AQP3, ART3, ASS1, BBOX1, BCL11A, BLVRB, BRINP3, C1QA, C1QB, C1S, CALML5, CAV1, CCL19, CD52, CDC20, CDH3, CHI3L1, CHRDL1,
CHST1, CLCA2, CLDN8, CLIC3, CLU, COL9A3, CORO1A, CP, CPVL, CRABP1, CRAT, CRISP3, CRYAB, CSF2RB, CSGALNACT1, CSRP2, CSTA, CTSC, CUX2, CXCL1, CXCL13, CXCL2, CXCL3, CYP2J2, DBI,
DHCR24, DHCR7, DSC2, ECHDC2, EGR1, ELF5, EN1, ENPP2, ERBB2, ESRRG, ETFA, EVI2A, EVI2B, FABP5, FABP5P3, FABP6, FABP7, FAH, FAR2, FDFT1, FGG, FGL2, FKBP5, FMO2, FMO5,
FOS, FOSB, FOXC1, FOXM1, G0S2, G6PD, GABRE, GABRP, GALE, GBP1, GBP2, GBP3, GGT1, GGT2P, GGT3P, GGTLC1, GGTLC2, GGTLC3, GIMAP6, GMFG, GNMT, GPX3, GRB7, GRIA2, GSTP1,
GUSB, H2AC4, H2AC8, HCLS1, HILPDA, HMGCS2, HPD, HPGD, HSD17B2, ID4, IDH1, IDH2, IFRD1, IGF1, IMPA2, INAVA, IQGAP2, ITGB2, ITM2A, JCHAIN, KCTD12, KIT, KLK5, KMO, KRT14,
KRT15, KRT16, KRT17, KRT23, KRT5, KRT6A, KRT6B, KRT6C, KRT7, KRT81, KYNU, LAMP3, LBP, LDHB, LIMCH1, LMO4, LPL, LY96, LYZ, MATN2, MCCC1, MELK, MIA, MMP12, MMP7,
MMP9, MNDA, MPHOSPH6, MS4A1, MS4A4A, MS4A4E, MSLN, MSMO1, MYBPC1, MYLK, MYOM2, NAMPT, NDRG1, NFIB, NIBAN1, ORM1, ORM2, OXTR, PADI2, PAPSS2, PDIA5, PDZK1IP1, PERP, PFKP, PGAP3,
PGC, PHGDH, PLAC8, PLS3, PNMT, PON3, POU2AF1, PROM1, PROS1, PSD3, PSMD3, PTN, PTPRC, PTX3, PXMP4, PYHIN1, QPRT, RARRES1, RGS2, S100A2, S100A7, S100A7A, S100A7P3, S100A8, S100A9,
SAR1B, SCD, SCP2, SCRG1, SDC1, SERHL, SERHL2, SERPINB5, SERPINE2, SFRP1, SLC26A3, SLC6A14, SLC7A5, SLPI, SMCO4, SMPDL3A, SOX11, SOX9, SPARCL1, SRD5A1, SRGN, SRPX, STARD3, SYNE3, TCF7L1,
TFAP2B, TGFBR3, TM4SF1, TMEM158, TMEM45A, TMSB15A, TRIM36, TRIM68, TRPV6, TSPAN8, TSPYL5, TTK, UCHL1, UGT2B10, UGT2B11, UGT2B15, UGT2B17, UGT2B28, UGT2B4, UGT2B7, VCAM1, VGLL1, VTCN1, WIF1, ZBTB16,
ZIC1

Set: PMC4116208-pone.0103514.s004.xls-Down-regulated genes-Gene Symbol
Study: PMC4116208
